# Elevated circulating surfactant protein concentration

Organism: Homo sapiens
Source: Human Phenotype Ontology gene annotations

The concentration of surfactant protein in the blood circulation is above the upper limit of normal.

Genes with this phenotype in their diseases (1):
- SLC34A2 (solute carrier family 34 member 2): Pulmonary alveolar microlithiasis (ORPHA:60025, frequent)

Identifier: HP:0032094
Synonyms: Increased serum surfactant protein level
Parent terms: is a Abnormal circulating protein concentration
